Set: mvp
Species: Homo sapiens
Database: Harmonizome dataset GeneRIF Biological Term Annotations
Description: major vault protein. This gene encodes the major component of the vault complex. Vaults are multi-subunit ribonucleoprotein structures that may be involved in nucleo-cytoplasmic transport. The encoded protein may play a role in multiple cellular processes by regulating the MAP kinase, JAK/STAT and phosphoinositide 3-kinase/Akt signaling pathways. The encoded protein also plays a role in multidrug resistance, and expression of this gene may be a prognostic marker for several types of cancer. Alternatively spliced transcript variants have been observed for this gene. [provided by RefSeq, May 2012] (NCBI Entrez Gene Database, 9961)
Set type: biological term
Association: gene-biological term associations from literature-supported statements describing functions of genes
Measurement: association by literature curation

Genes (11):
- USF1 (upstream transcription factor 1)
- YPEL4 (yippee like 4)
- POMC (proopiomelanocortin)
- IGF1R (insulin like growth factor 1 receptor)
- PARP4 (poly(ADP-ribose) polymerase family member 4)
- TEP1 (telomerase associated protein 1)
- MVP (major vault protein)
- TGFB1 (transforming growth factor beta 1)
- SRC (SRC proto-oncogene, non-receptor tyrosine kinase)
- FBN1 (fibrillin 1)
- LRPPRC (leucine rich pentatricopeptide repeat containing)
